Decreased Susceptibility To Endotoxin Shock MP:0008734
Mus musculus, Enrichr library MGI Mammalian Phenotype Level 4 2024

Set type: genes associated with a phenotype
Resource: http://www.informatics.jax.org/

Genes (69):
- Acss2 (acyl-CoA synthetase short-chain family member 2)
- Akip1 (A kinase interacting protein 1)
- Apcs (amyloid P component, serum)
- Bdkrb1 (bradykinin receptor, beta 1)
- Bid (BH3 interacting domain death agonist)
- Birc3 (baculoviral IAP repeat-containing 3)
- C9 (complement component 9)
- Casp4 (caspase 4, apoptosis-related cysteine peptidase)
- Cav1 (caveolin 1, caveolae protein)
- Cckbr (cholecystokinin B receptor)
- Ccr5 (C-C motif chemokine receptor 5)
- Cd14 (CD14 antigen)
- Cebpb (CCAAT/enhancer binding protein beta)
- Clic4 (chloride intracellular channel 4)
- Ccr4 (C-C motif chemokine receptor 4)
- Cxcl5 (C-X-C motif chemokine ligand 5)
- Enpp2 (ectonucleotide pyrophosphatase/phosphodiesterase 2)
- F2 (coagulation factor II)
- F2r (coagulation factor II thrombin receptor)
- F2rl1 (F2R like trypsin receptor 1)
- F3 (coagulation factor III, tissue factor)
- Gca (grancalcin)
- Hmgxb4 (HMG box domain containing 4)
- Icam1 (intercellular adhesion molecule 1)
- Ifi204 (interferon activated gene 204)
- Ifi35 (interferon-induced protein 35)
- Ifngr1 (interferon gamma receptor 1)
- Ikbkg (inhibitor of kappaB kinase gamma)
- Il13ra2 (interleukin 13 receptor, alpha 2)
- Il18 (interleukin 18)
- Il33 (interleukin 33)
- Irak2 (interleukin-1 receptor-associated kinase 2)
- Irak4 (interleukin-1 receptor-associated kinase 4)
- Itgal (integrin alpha L)
- Litaf (LPS-induced TN factor)
- Lta (lymphotoxin A)
- Ly96 (lymphocyte antigen 96)
- Map3k8 (mitogen-activated protein kinase kinase kinase 8)
- Mapkapk2 (MAP kinase-activated protein kinase 2)
- Mif (macrophage migration inhibitory factor (glycosylation-inhibiting factor))
- Mmp25 (matrix metallopeptidase 25)
- Nmi (N-myc (and STAT) interactor)
- Nfkbib (nuclear factor of kappa light polypeptide gene enhancer in B cells inhibitor, beta)
- Nlrp10 (NLR family, pyrin domain containing 10)
- Nlrp3 (NLR family, pyrin domain containing 3)
- Nos2 (nitric oxide synthase 2, inducible)
- Nox4 (NADPH oxidase 4)
- Nr1h3 (nuclear receptor subfamily 1, group H, member 3)
- Nsmaf (neutral sphingomyelinase (N-SMase) activation associated factor)
- Parp1 (poly (ADP-ribose) polymerase family, member 1)
- Peli1 (pellino 1)
- Pla2r1 (phospholipase A2 receptor 1)
- Ptgs2 (prostaglandin-endoperoxide synthase 2)
- Pycard (PYD and CARD domain containing)
- S100a9 (S100 calcium binding protein A9 (calgranulin B))
- S1pr3 (sphingosine-1-phosphate receptor 3)
- Serpine1 (serine (or cysteine) peptidase inhibitor, clade E, member 1)
- Sod3 (superoxide dismutase 3, extracellular)
- Sphk1 (sphingosine kinase 1)
- Stat1 (signal transducer and activator of transcription 1)
- Terf2ip (telomeric repeat binding factor 2, interacting protein)
- Tgm2 (transglutaminase 2, C polypeptide)
- Ticam1 (TIR domain containing adaptor molecule 1)
- Tlr4 (toll-like receptor 4)
- Tnf (tumor necrosis factor)
- Tnfrsf1a (tumor necrosis factor receptor superfamily, member 1a)
- Trpv1 (transient receptor potential cation channel, subfamily V, member 1)
- Ube2n (ubiquitin-conjugating enzyme E2N)
- Zdhhc11 (zinc finger, DHHC domain containing 11)
